EPAS1 (endothelial PAS domain protein 1)
Homo sapiens, ChEA3 tissue library, lung

Content: genes co-expressed with the factor in samples of this tissue

Co-expressed genes (300):
TIMP3, TNS1, EDNRB, PRX, TEK, PTPRB, ERG, CLIC5, CDH5, EFCC1, PTPN21, HSPA12B, CYBRD1, SEMA3G, GIMAP8, ROBO4, CD93, NPNT, ACVRL1, HEG1, FMO2, ACE, SCN4B, CCDC85A, AOC3,
SELENOP, SLC6A4, CYYR1, ABI3BP, VEGFD, AQP1, CGNL1, CLEC14A, CALCRL, LTBP4, TMEM100, SYNPO, ARHGAP31, SH3D19, VIPR1, MMRN2, TSPAN12, TGFBR2, LDB2, ADH1B, FHL5, WWC2, GRIA1, SLC39A8, EMP2,
PALM2AKAP2, QKI, C1QTNF7, DKK2, MAMDC2, PCDH12, RAB11FIP1, RTKN2, LMO7, MGAT3, FHL1, LIMCH1, PDZD2, SPARCL1, KANK2, TACC1, ZBTB4, PAPSS2, ARHGEF15, SLCO2A1, SFTPA1, SFTPA2, DLC1, RBMS2, FIBIN,
NOTCH4, LMCD1, TNS2, CBX7, SHROOM4, ARAP3, PRELP, SNX1, NEBL, A2M, AQP4, SASH1, ANOS1, ADARB1, RAMP2, CLEC3B, ABCA8, UBL3, COL6A6, BMPR2, FGD5, MTARC2, RXFP1, CTSO, NPR1,
C1orf115, ECM2, CASKIN2, HECW2, TBX4, KCTD12, KDR, RASIP1, CHRDL1, ADGRF5, FAM107A, BCL6B, CLDN18, GRK5, ITM2B, DOCK6, SFTPC, BTNL9, C1orf198, SLIT3, SHANK3, SEMA6A, MYH10, AGER, DOCK4,
ADCY4, MEF2A, AHNAK, KL, ADAMTS8, CALCOCO1, STXBP6, TNXB, SCN7A, CACNA2D2, CD34, IGSF10, SOX7, GPIHBP1, ARHGEF26, HEYL, ITGA8, ANKRD29, ARRB1, IL33, JCAD, SPOCK2, PLXND1, ARGLU1, EPB41L5,
LAMP3, RAI2, BMP5, KIAA0408, PRKCE, CD302, ADAMTS7P3, KCNK3, SH3BP5, NEK7, SLC1A1, IL1R1, JAM2, CTDSP2, VWF, LIMS2, NXPH3, HLF, LEPR, LHFPL6, IGIP, ADD1, WWC3, GNAQ, KLF13,
MAOB, DISP1, KLF9, SLC5A9, TMT1A, COL6A5, CA4, MATN3, NOSTRIN, EDNRA, TBC1D9, RPS6KA2, LMO2, SLC34A2, BCL2L2, DAAM2, LYVE1, ENG, CAB39L, CMKLR1, RASL12, PTPRM, TRPC6, GPC3, N4BP1,
APLP2, SEPTIN10, RIPOR1, CNTN6, DPYSL2, CAT, TSPAN13, GPD1L, ANKS1A, EOGT, MYO1C, SPRING1, RHOJ, FRY, PRKAR1A, CIRBP, SLIT2, FZD4, ZMYND11, FBLN5, SLC15A2, GPR17, DAB2IP, PCDH17, TBC1D2B,
SKI, FAM13C, NKD1, SORT1, NDNF, RGS5, SUSD2, ENTREP1, SGCG, LAPTM4A, TOM1L2, PREX2, DPT, SYT15, TPPP, DENND3, DDX17, GALNT18, DHCR24, KITLG, UPK3B, EPB41L2, SSTR1, GDF10, LIMD1,
MGP, STX12, ST6GALNAC5, MYH11, CSRP1, SERTM1, APOL3, ETV1, LAMB2, NDST1, ABCA3, LUM, RAP1A, SPTBN1, EXOC3L1, P2RY14, PHF2, DOCK9, SIK2, PPP2CB, VASH1, INMT, HDAC7, PLXNA2, LIFR,
ARHGEF2, SHE, RGL1, RAPGEF5, LMTK1, FZD1, PALD1, SERINC1, PLPP3, STAT6, MAOA, C1QTNF5, HYAL1, DRAM1, SAMHD1, DIPK2B, SCEL, ARAP1, EMCN, ADGRL2, SORBS1, ITLN2, COL4A3, ARHGEF17, LRRC32
